# PURG (purine rich element binding protein G)

Organism: Homo sapiens
Source: ChEA3 tissue library, breast
Content: genes co-expressed with the factor in samples of this tissue

Co-expressed genes (300):
RSPO2, FOXE1, HTR1B, CD70, INA, RPL39P40, SOWAHD, C8orf88, C20orf141, RP11-611L7.2, ST8SIA2, ADGRL2, ALPK2, SIM1, RP11-513O17.1, RP11-404P21.9, RNF2P1, MFAP2, SUSD5, CDKN2C, NXPH2, ZIC2, LOXL2, RBBP4, KIRREL1,
PSIP1, MYBL1, GNPDA1, UAP1, RP11-79D8.2, CTSB, HEXB, SIX1, MYH15, ALX1, PTPRG, RP11-372E1.7, CDCA2, PRUNE2, ANPEP, CDC25B, MEIOB, TBX18, CAMK2D, SLC39A14, TMEFF1, PPP2CB, PNMA8A, ADAM9, QKI,
RNF182, LAMC1, DPYSL2, XPO7, CNOT7, DNAJA1, RP11-248C1.4, FOXG1, ERI1, ZNF883, ELAVL2, RP11-415I12.2, GLIS3, ANXA5, STAC, PAQR9, RRAGC, HOXB6, CCDC184, HACD1, AGPAT5, HS2ST1, PBK, PLS3, RPL39P38,
C4orf46, CCDC92B, SMIM10, NECTIN3, EYA4, MTMR9, ARSB, DENND2A, CTSL, POLR1E, CTC-512J14.1, MALT1, APLN, GTF2E2, TMSB10P2, IGF2BP3, PHF6, DAPK1, ITM2C, PLBD1, FAM86B2, WLS, TXNDC12, ADAMTS3, PEG10,
BNC2, MAP3K14, LRCH2, PDE7B, ALCAM, PAFAH1B1, CNTNAP1, NFYAP1, SPART, ANKRD33B, POGLUT2, DIRAS1, ELP3, SEMA3D, GGH, MYH10, C1GALT1C1, CTD-2503O16.1, SMARCA1, GPR180, CHMP7, EEF1DP5, MAK16, CUL4B, INTS9,
PRKDC, GPX8, ETV5, ZNF569, RP11-318G8.1, IPO5, WASF1, CFL2, PIMREG, SLIT2, PLOD1, TLE4, PRRX2, GGACT, RP11-187C18.3, TMED5, DNAJB4, FADS2, FAM81A, POLR3D, TNKS, CDCA7, AC023449.2, STMN1, RP11-168A11.4,
HMGA2, RPL39P18, DNAJC8, AC073415.2, RTL9, RGS3, AC108463.2, USP44, GPC6, SMU1, NKX6-1, ESCO2, APLP1, RP11-578O24.2, ANKFY1, FGF2, HOXB4, GPR162, TRIM71, LOX, RP11-715I4.1, NETO2, MAGEB17, TLX2, ARHGEF10,
GRHPR, TENT5A, WNT5B, DEPDC1, SNRNP40, CKAP2, HOXB8, RPL39P25, CCN3, PRKCA, CCAR2, PLPPR3, CERS1, ZNF354C, RP11-730A19.9, KLF14, PDLIM5, PTGFR, DYNC1H1, ZNF491, STAM, PRDX4, TWIST1, HOXA10, RP11-111F5.2,
DZIP1, HSP90AA1, RPL39P, FERMT2, LDHB, PFAS, PSAT1, FSTL1, HRH1, MTNR1A, HAUS6, C18orf54, NEIL2, NCAM1, CATSPERE, WRN, DCLK2, MMP16, PPP2R2A, ADAM11, RAB3B, WDR82, PPP1R8, CD320, KLHL15,
BDKRB1, GLOD4, IFNWP19, IFNA20P, ZNF449, PLAA, TRPC6, CNTNAP3, MFHAS1, SSR2, CIBAR1, RP11-178L8.1, TOMM5, MDK, WWC2, TCEA1, SPRY2, RPSAP41, FXYD7, TCP1, USP1, LIAT1, STMN3, RP11-597M17.2, GNAI1,
NLN, AL109927.1, HMGN2P10, UBE2R2, RP11-12D24.6, KCTD9, OLFML2A, MRPL37, CKS2, RP11-686D22.7, RP11-263F14.3, KIAA0753, RPL7P50, RAMP1, THY1, LHX2, AP001331.1, BAG2, VAMP3, ATP6V1C1, ERLIN1, B4GALNT1, SOX17, ARHGAP19, MGAT3,
RPA2, RP11-686D22.3, PRPS1, TTK, MICU3, SPON2, PRAC2, YWHAE, FGF5, PAX6, RPL39P36, HOXA10-HOXA9, RIPPLY2, NRDC, REEP2, MSANTD3-TMEFF1, DFFA, EMC1, WASHC2C, KHDRBS1, UBXN2B, BLMH, IGF2BP2, STT3B, BTBD3
